# schizophrenia

Organism: Drosophila melanogaster
Source: Alliance of Genome Resources disease annotations
Evidence codes: IEA electronic annotation

A psychotic disorder that is characterized by a disintegration of thought processes and of emotional responsiveness.

Associated genes (166):
- Ca-alpha1D: implicated via orthology, IEA based on cacna1da (Dre)
- Cph: implicated via orthology, IEA based on BCL11A (Hsa)
- Nmdar1: implicated via orthology, IEA based on Grin1 (Mmu)
- GluRIIE: implicated via orthology, IEA based on GRIK1 (Hsa)
- Fur1: implicated, CEA (Mi{MIC}Fur1<MI08357>) PMID:36028314; CEA (P{TRiP.GL01340}unspecified) PMID:36028314; CEA (Mi{MIC}Fur1<MI06808>) PMID:36028314; 1 more
- Idgf3: implicated via orthology, IEA based on CHI3L1 (Hsa)
- uex: implicated via orthology, IEA based on cnnm2b (Dre)
- Ace: marker via orthology, IEA based on BCHE (Hsa)
- MED15: implicated via orthology, IEA based on MED15 (Hsa)
- alpha-Man-IIa: implicated via orthology, IEA based on man2a2 (Dre)
- LpR1: implicated via orthology, IEA based on LRP8 (Hsa)
- Snap25: implicated via orthology, IEA based on Snap25 (Mmu)
- Syn: implicated via orthology, IEA based on SYN2 (Hsa)
- Fas2: marker via orthology, IEA based on NCAM1 (Hsa)
- Ance-3: marker via orthology, IEA based on ACE (Hsa)
- vn: implicated via orthology, IEA based on NRG1 (Hsa), Nrg1 (Mmu) | marker via orthology, IEA based on Nrg1 (Rno)
- CG31637: implicated via orthology, IEA based on Chst3 (Mmu)
- CG7560: implicated via orthology, IEA based on MTHFR (Hsa)
- rl: marker via orthology, IEA based on MAPK3 (Hsa)
- AstC-R2: implicated via orthology, IEA based on OPRM1 (Hsa)
- GluRIID: implicated via orthology, IEA based on GRIK1 (Hsa)
- mAChR-A: implicated via orthology, IEA based on CHRM2 (Hsa)
- Cht7: implicated via orthology, IEA based on CHI3L1 (Hsa)
- Gad1 (Glutamic acid decarboxylase 1): marker via orthology, IEA based on GAD1 (Hsa) | implicated via orthology, IEA based on GAD1 (Hsa), GAD2 (Hsa)
- DAT (Dopamine transporter): implicated via orthology, IEA based on Slc6a3 (Mmu)
- slgA: implicated, CEA (P{UAS-slgA.A}unspecified) PMID:28331058; CEA (P{TRiP.GL01514}unspecified) PMID:28331058; CEA (P{TRiP.GL00003}unspecified|P{UAS-slgA.E}unspecified) PMID:28331058; 6 more | implicated via orthology, IEA based on PRODH (Hsa)
- GluRIA: implicated via orthology, IEA based on GRIA4 (Hsa)
- Paics: implicated via orthology, IEA based on PAICS (Hsa)
- Pak: implicated via orthology, IEA based on PAK1 (Hsa)
- cn: implicated via orthology, IEA based on Kmo (Rno) | marker via orthology, IEA based on KMO (Hsa)
- Ank: marker via orthology, IEA based on ANK3 (Hsa) | implicated via orthology, IEA based on ANK3 (Hsa)
- Idgf6 (Imaginal disc growth factor 6): implicated via orthology, IEA based on CHI3L1 (Hsa)
- SK: implicated via orthology, IEA based on KCNN3 (Hsa)
- sno: implicated via orthology, IEA based on sbno1 (Dre)
- Dysb: implicated, CEA (P{EPgy2}Blos1<EY06269>|PBac{RB}Dysb<e01028>) PMID:25568125; CEA (PBac{RB}Dysb<e01028>) PMID:25972187; CEA (PBac{RB}Dysb<e01028>|Blos1<ex2>) PMID:25568125; 4 more | implicated via orthology, IEA based on DTNBP1 (Hsa), Dtnbp1 (Mmu)
- ssp6 (short spindle 6): marker via orthology, IEA based on TAMALIN (Hsa), Tamalin (Rno)
- Khc: implicated via orthology, IEA based on KIF5C (Hsa)
- Srr: implicated via orthology, IEA based on Srr (Mmu)
- Nlg3: implicated via orthology, IEA based on Nlgn2 (Mmu)
- Gs2: marker via orthology, IEA based on GLUL (Hsa)
- Acer: marker via orthology, IEA based on ACE (Hsa)
- Nlg1: implicated via orthology, IEA based on Nlgn2 (Mmu)
- Idgf1: implicated via orthology, IEA based on CHI3L1 (Hsa)
- Gyf: implicated via orthology, IEA based on gigyf2 (Dre)
- GluRIIB: implicated via orthology, IEA based on GRIK1 (Hsa)
- Idgf4: implicated via orthology, IEA based on CHI3L1 (Hsa)
- mGluR: marker via orthology, IEA based on Grm2 (Rno)
- gskt: implicated via orthology, IEA based on GSK3B (Hsa) | marker via orthology, IEA based on GSK3B (Hsa), Gsk3b (Rno)
- Kdm5: marker via orthology, IEA based on Kdm5c (Rno)
- Gug: implicated via orthology, IEA based on ATN1 (Hsa)
- C901: implicated via orthology, IEA based on NOTCH4 (Hsa)
- Cht9: implicated via orthology, IEA based on CHI3L1 (Hsa)
- CanB2 (Calcineurin B2): implicated via orthology, IEA based on Ppp3r1 (Mmu)
- CG11155: implicated via orthology, IEA based on GRIK1 (Hsa)
- Ance-4: marker via orthology, IEA based on ACE (Hsa)
- Ufd1 (Ubiquitin fusion-degradation 1-like): implicated via orthology, IEA based on UFD1 (Hsa)
- Opa1: marker via orthology, IEA based on OPA1 (Hsa)
- Ucp4A (Uncoupling protein 4A): implicated via orthology, IEA based on SLC25A27 (Hsa)
- Prosap: implicated via orthology, IEA based on Shank3 (Mmu)
- Plc21C: implicated via orthology, IEA based on Plcb1 (Mmu)
- conu: implicated via orthology, IEA based on ARHGAP18 (Hsa)
- 14-3-3zeta: implicated via orthology, IEA based on Ywhaz (Mmu)
- CG17027: implicated via orthology, IEA based on IMPA2 (Hsa)
- CanA-14F: implicated via orthology, IEA based on PPP3CC (Hsa) | marker via orthology, IEA based on PPP3CA (Hsa), PPP3CB (Hsa), PPP3CC (Hsa), Ppp3cb (Rno)
- Arp3 (Actin-related protein 3): marker via orthology, IEA based on ACTR3 (Hsa), Actr3 (Rno)
- Atg6: marker via orthology, IEA based on Becn1 (Rno)
- hep: implicated via orthology, IEA based on Map2k7 (Mmu)
- Shmt: implicated via orthology, IEA based on shmt2 (Dre)
- shn: implicated via orthology, IEA based on Hivep2 (Mmu)
- Idgf5: implicated via orthology, IEA based on CHI3L1 (Hsa)
- Blos1: implicated, CEA (P{EPgy2}Blos1<EY06269>|PBac{RB}Dysb<e01028>) PMID:25568125; CEA (P{EPgy2}Blos1<EY06269>) PMID:25568125; CEA (Blos1<ex2>) PMID:25568125; 3 more
- Daao1: implicated via orthology, IEA based on DAO (Hsa)
- nudE: marker via orthology, IEA based on NDEL1 (Hsa)
- mt:ND4: implicated via orthology, IEA based on MT-ND4 (Hsa)
- Rim: implicated, CEA (Rim<Ex98>) PMID:34001859; CEA (Df(3R)ED5785|Rim<Ex98>) PMID:34001859; CEA (P{TRiP.HMC02936}unspecified) PMID:34001859; 2 more
- L (Lobe): implicated via orthology, IEA based on Zfp521 (Mmu)
- FoxP: implicated via orthology, IEA based on FOXP1 (Hsa), FOXP2 (Hsa)
- CanA1: marker via orthology, IEA based on PPP3CB (Hsa), PPP3CC (Hsa), Ppp3cb (Rno) | implicated via orthology, IEA based on PPP3CC (Hsa)
- Trhn: implicated via orthology, IEA based on TPH1 (Hsa)
- Arpc1: marker via orthology, IEA based on ARPC1A (Hsa), ARPC1B (Hsa)
- Gli: implicated via orthology, IEA based on Nlgn2 (Mmu)
- Su(var)3-3: marker via orthology, IEA based on Kdm1a (Rno)
- Nct: implicated via orthology, IEA based on NCSTN (Hsa), Ncstn (Mmu)
- GlcAT-P: implicated via orthology, IEA based on B3GAT2 (Hsa)
- 5-HT2B: marker via orthology, IEA based on Htr2a (Rno) | implicated via orthology, IEA based on HTR2A (Hsa); IEA based on HTR2C (Hsa), Htr2a (Rno)
- mt:ATPase6: implicated via orthology, IEA based on ATP6 (Sce)
- Snap24: implicated via orthology, IEA based on Snap25 (Mmu)
- sgg: marker via orthology, IEA based on GSK3B (Hsa), Gsk3b (Rno) | implicated via orthology, IEA based on GSK3B (Hsa)
- dnc: marker via orthology, IEA based on Pde4a (Rno), Pde4d (Rno)
- KaiR1D: implicated via orthology, IEA based on GRIK1 (Hsa)
- nAChRalpha5: implicated via orthology, IEA based on CHRNA7 (Hsa), Chrna7 (Mmu), Chrna7 (Rno)
- cpx: implicated via orthology, IEA based on Cplx2 (Mmu)
- Idgf2: implicated via orthology, IEA based on CHI3L1 (Hsa)
- CG10417: implicated via orthology, IEA based on Ppm1g (Mmu)
- nan: implicated via orthology, IEA based on TRPV3 (Hsa)
- Ho: implicated via orthology, IEA based on HMOX1 (Hsa)
- Ucp4C: implicated via orthology, IEA based on SLC25A27 (Hsa)
- nAChRalpha6 (nicotinic Acetylcholine Receptor alpha6): implicated via orthology, IEA based on CHRNA7 (Hsa), Chrna7 (Mmu), Chrna7 (Rno)
- Tbp: implicated via orthology, IEA based on TBP (Hsa)
- GlcAT-I: implicated via orthology, IEA based on B3GAT2 (Hsa)
- if: implicated via orthology, IEA based on ITGA8 (Hsa)
- CG9391: implicated via orthology, IEA based on IMPA2 (Hsa)
- LpR2: implicated via orthology, IEA based on LRP8 (Hsa)
- CG42788: marker via orthology, IEA based on Frmpd4 (Rno)
- Galphas: implicated via orthology, IEA based on Gnas (Mmu)
- Nrx-IV: implicated via orthology, IEA based on CNTNAP2 (Hsa)
- Ca-alpha1T: implicated via orthology, IEA based on CACNA1I (Hsa)
- Hsc70-1: implicated via orthology, IEA based on HSPA1A (Hsa), HSPA1B (Hsa)
- CG17028: implicated via orthology, IEA based on IMPA2 (Hsa)
- Nrx-1: implicated via orthology, IEA based on NRXN1 (Hsa), Nrxn1 (Mmu)
- Pi3K92E: implicated via orthology, IEA based on Pik3cd (Rno); IEA based on PIK3CD (Hsa)
- Gs1: marker via orthology, IEA based on GLUL (Hsa)
- ATPsyngamma: marker via orthology, IEA based on Atp5f1c (Rno)
- CrebB: marker via orthology, IEA based on CREB1 (Hsa)
- Pp2B-14D: marker via orthology, IEA based on PPP3CA (Hsa), PPP3CB (Hsa), PPP3CC (Hsa), Ppp3cb (Rno) | implicated via orthology, IEA based on PPP3CC (Hsa)
- CanB (Calcineurin B): implicated via orthology, IEA based on Ppp3r1 (Mmu)
- Nlg2: implicated via orthology, IEA based on Nlgn2 (Mmu)
- Spps: implicated via orthology, IEA based on Sp4 (Mmu)
- Vmat: implicated via orthology, IEA based on SLC18A1 (Hsa)
- Ance: marker via orthology, IEA based on ACE (Hsa)
- MBD-like: implicated via orthology, IEA based on MBD2 (Hsa)
- Got2: marker via orthology, IEA based on Got2 (Rno)
- mTor: implicated via orthology, IEA based on Mtor (Rno)
- raskol: implicated via orthology, IEA based on Syngap1 (Mmu)
- Grik: implicated via orthology, IEA based on GRIK1 (Hsa)
- da: implicated via orthology, IEA based on Tcf4 (Mmu)
- Cht10: implicated via orthology, IEA based on CHI3L1 (Hsa)
- Ucp4B: implicated via orthology, IEA based on SLC25A27 (Hsa)
- Atf-2: marker via orthology, IEA based on ATF2 (Hsa)
- CG9550: implicated via orthology, IEA based on Chst3 (Mmu)
- Gat: implicated via orthology, IEA based on Slc6a1 (Mmu)
- Spn: marker via orthology, IEA based on PPP1R9B (Hsa)
- Br140: implicated via orthology, IEA based on BRD1 (Hsa)
- Nos: implicated via orthology, IEA based on Nos1 (Rno)
- nAChRalpha7: implicated via orthology, IEA based on CHRNA7 (Hsa), Chrna7 (Mmu), Chrna7 (Rno)
- Klp68D: implicated via orthology, IEA based on Kif3b (Mmu)
- opa: implicated via orthology, IEA based on Zic2 (Mmu)
- Cyfip: implicated via orthology, IEA based on CYFIP1 (Hsa)
- Nmdar2 (NMDA receptor 2): implicated via orthology, IEA based on GRIN2A (Hsa), GRIN2B (Hsa) | marker via orthology, IEA based on GRIN2D (Hsa), Grin2b (Rno)
- Akt: implicated via orthology, IEA based on AKT1 (Hsa), Akt1 (Mmu), akt3a (Dre), akt3b (Dre) | marker via orthology, IEA based on AKT1 (Hsa)
- Nrg: implicated via orthology, IEA based on L1CAM (Hsa); IEA based on CHL1 (Hsa)
- HPS4: implicated via orthology, IEA based on HPS4 (Hsa)
- p120ctn: implicated via orthology, IEA based on CTNND2 (Hsa)
- CG3491: implicated via orthology, IEA based on sbno1 (Dre)
- Hr38 (Hormone receptor-like in 38): implicated via orthology, IEA based on Nr4a2 (Mmu)
- CG9389: implicated via orthology, IEA based on IMPA2 (Hsa)
- ash2 (absent, small, or homeotic discs 2): marker via orthology, IEA based on Ash2l (Rno)
- mbl: marker via orthology, IEA based on MBNL1 (Hsa)
- egg: marker via orthology, IEA based on SETDB1 (Hsa)
- Magi: implicated via orthology, IEA based on Magi2 (Mmu)
- CkIIalpha (casein kinase IIalpha): implicated, CEA (P{TRiP.GL00003}unspecified|P{UAS-slgA.E}unspecified) PMID:28331058; CEA (P{TRiP.JF01436}unspecified|P{UAS-slgA.E}unspecified) PMID:28331058; CEA (P{TRiP.GL00003}unspecified|P{UAS-slgA.D}unspecified) PMID:28331058; 1 more
- Unc-76: marker via orthology, IEA based on FEZ1 (Hsa)
- Ance-2: marker via orthology, IEA based on ACE (Hsa)
- Daao2 (D-amino acid oxidase 2): implicated via orthology, IEA based on DAO (Hsa)
- clumsy: implicated via orthology, IEA based on GRIK1 (Hsa)
- CG17029: implicated via orthology, IEA based on IMPA2 (Hsa)
- Set1: implicated via orthology, IEA based on Setd1a (Mmu)
- GluRIB: implicated via orthology, IEA based on GRIA4 (Hsa)
- Lis-1: marker via orthology, IEA based on PAFAH1B1 (Hsa)
- CG17026: implicated via orthology, IEA based on IMPA2 (Hsa)
- Src42A: implicated via orthology, IEA based on FYN (Hsa)
- fw: implicated via orthology, IEA based on csmd3a (Dre)
- Dop2R: implicated via orthology, IEA based on DRD3 (Hsa) | marker via orthology, IEA based on DRD2 (Hsa)
- Egfr: marker via orthology, IEA based on EGFR (Hsa), Erbb4 (Rno)
- Neurochondrin (neurochondrin): marker via orthology, IEA based on NCDN (Hsa), Ncdn (Rno)
- Ance-5: marker via orthology, IEA based on ACE (Hsa)

Shown not to apply (1):
- slgA : not implicated, CEA (P{UAS-slgA.E}unspecified) PMID:28331058; CEA (P{UAS-slgA.D}unspecified) PMID:28331058

Further genes annotated to more specific terms (3):
- CG7879 (uncharacterized protein)
- Eaat1 (Excitatory amino acid transporter 1)
- toy (twin of eyeless)

Identifier: DOID:5419
Synonyms: dementia praecox; schizophrenia-1; schizophrenias; SCHIZOPHRENIA SUSCEPTIBILITY LOCUS, CHROMOSOME 1p-RELATED; schizophrenia with or without an affective disorder; schizophrenic disorder
Parent terms: is a psychotic disorder
Child terms with annotated genes: schizophrenia 4 (1); schizophrenia 6 (1); schizophrenia 15 (1); schizophrenia 18 (1); schizophrenia 19 (1); paranoid schizophrenia (3)
